Organism: Homo sapiens
Source: Probes & Drugs

Targets (5):
- EGFR (epidermal growth factor receptor): biochemical pActivity 7.22
- ERBB2 (erb-b2 receptor tyrosine kinase 2): biochemical pActivity 5.95
- ERBB3 (erb-b2 receptor tyrosine kinase 3): biochemical pActivity 4.34
- KDR (kinase insert domain receptor): biochemical pActivity 5.81
- PTK2 (protein tyrosine kinase 2): biochemical pActivity 4.94

Compound: PD083724
